Organism: Homo sapiens
Source: Probes & Drugs

Targets (11):
- SCN8A (sodium voltage-gated channel alpha subunit 8): cellular pActivity 7.4
- CYP2C9 (cytochrome P450 family 2 subfamily C member 9): biochemical pActivity 4.54
- CYP3A4 (cytochrome P450 family 3 subfamily A member 4): biochemical pActivity 4.3
- CYP2D6 (cytochrome P450 family 2 subfamily D member 6 (gene/pseudogene)): biochemical pActivity 4.44
- NR1I2 (nuclear receptor subfamily 1 group I member 2): cellular pActivity 5.03
- KCNH2 (potassium voltage-gated channel subfamily H member 2): cellular pActivity 4.58
- CYP2C19 (cytochrome P450 family 2 subfamily C member 19): biochemical pActivity 4.57
- CYP1A2 (cytochrome P450 family 1 subfamily A member 2): biochemical pActivity 4.41
- SCN1B (sodium voltage-gated channel beta subunit 1): cellular pActivity 6.9
- SCN9A (sodium voltage-gated channel alpha subunit 9): cellular pActivity 6.2
- SCN2A (sodium voltage-gated channel alpha subunit 2): cellular pActivity 6.9

Compound: XPC-6444
